Organism: Homo sapiens
Source: DrugCentral

Targets (22):
- ADORA3 (adenosine A3 receptor): pKi 6.611; gpcr
- ADRA2A (adrenoceptor alpha 2A): pKi 5.833; gpcr
- ADRA2C (adrenoceptor alpha 2C): pKi 6.115; gpcr
- ADRB2 (adrenoceptor beta 2): pKi 5.62; gpcr
- ADRB3 (adrenoceptor beta 3): pKi 5.495; gpcr
- ALOX5 (arachidonate 5-lipoxygenase): pKi 4.328; enzyme
- CHRM1 (cholinergic receptor muscarinic 1): pKi 5.713; gpcr
- CHRM3 (cholinergic receptor muscarinic 3): pKi 5.853; gpcr
- CYP2C8 (cytochrome P450 family 2 subfamily C member 8): pKi 5.958; enzyme
- CYSLTR1 (cysteinyl leukotriene receptor 1): antagonist; mechanism of action; pKi 9.3; gpcr
- CYSLTR2 (cysteinyl leukotriene receptor 2): pKi 5.301; gpcr
- DRD3 (dopamine receptor D3): pKi 5.58; gpcr
- EGFR (epidermal growth factor receptor): pIC50 5.495; kinase
- FYN (FYN proto-oncogene, Src family tyrosine kinase): pIC50 5.328; kinase
- GPR17 (G protein-coupled receptor 17): pKi 5.18; gpcr
- HTR2B (5-hydroxytryptamine receptor 2B): pKi 5.4; gpcr
- MAPK14 (mitogen-activated protein kinase 14): pIC50 6.068; kinase
- OPRD1 (opioid receptor delta 1): pKi 5.772; gpcr
- SLC6A2 (solute carrier family 6 member 2): pKi 5.574; transporter
- SLC6A3 (solute carrier family 6 member 3): pKi 5.685; transporter
- TACR2 (tachykinin receptor 2): pKi 5.895; gpcr
- TBXAS1 (thromboxane A synthase 1): pIC50 5.817; enzyme

Compound: montelukast
